microRNA set: ASB4
Species: Homo sapiens
Database: miEAA, miRTarBase mature

microRNAs (5):
- hsa-miR-181b-2-3p
- hsa-miR-181b-3p
- hsa-miR-335-5p
- hsa-miR-4420
- hsa-miR-6869-5p
